Organism: Homo sapiens
Source: Harmonizome dataset GO Biological Process Annotations 2015
Set type: biological process

Genes (10):
ACVRL1, ADAM17, AJUBA, ARHGAP24, COL5A1, HBEGF, ITGA5, MMP12, MSX2, PLET1

Gene list: wound healing, spreading of epidermal cells
The migration of an epidermal cell along or through a wound gap that contributes to the reestablishment of a continuous epidermis. (Gene Ontology, GO_0035313)
Link: http://amigo.geneontology.org/amigo/term/GO:0035313
